Organism: Homo sapiens
Source: Harmonizome dataset GeneRIF Biological Term Annotations
Set type: biological term
Association: gene-biological term associations from literature-supported statements describing functions of genes
Measurement: association by literature curation

Genes (635):
AATF ABCB1 ACIN1 ACVR1 ACVR1C ADAM17 ADM AIF1 AKAP9 AKT1 AKT3 ANAPC10 ANKHD1 ANO1 ANXA2 APC APP AR ATAD2 ATF3 ATF5 ATM ATOH1 ATR AURKA
AXIN1 AZIN1 BAD BANP BAX BCAR3 BCL10 BCL2 BCL2L1 BCL3 BCL6 BCOR BECN1 BHLHE40 BIRC5 BIRC6 BMI1 BMP4 BPIFB1 BRAF BRCA1 BRCA2 BRD2 BRD4 BTG2
BTRC C1QBP CAMK1 CAPN1 CARD10 CASP3 CASP6 CASP8 CASR CAV1 CC2D1A CCL21 CCNA1 CCNA2 CCNB1 CCNB1IP1 CCNB2 CCNB3 CCNC CCND1 CCND2 CCND3 CCNDBP1 CCNE1 CCNE2
CCNF CCNG1 CCNG2 CCNH CCNI CCNK CCNL1 CCNL2 CCNO CCNQ CCNT1 CCNT2 CCNY CCR7 CD44 CDC20 CDC23 CDC25A CDC25C CDC27 CDC34 CDC6 CDC73 CDCA5 CDH1
CDH17 CDK1 CDK11B CDK12 CDK13 CDK14 CDK2 CDK20 CDK3 CDK4 CDK5 CDK5RAP3 CDK6 CDK7 CDK8 CDK9 CDKN1A CDKN1B CDKN1C CDKN2A CDKN2D CDKN3 CDT1 CDX2 CEBPA
CEBPB CELF1 CHEK1 CHEK2 CHFR CHRNA9 CILK1 CKAP2 CKS1B CLCN3 CLDN2 CLSPN CMTM5 COL18A1 CRABP2 CREB1 CREBBP CREG1 CRTC2 CRYAB CSF1R CSF2 CSNK1A1 CSRP3 CTBP2
CTDP1 CTNNAL1 CTNNB1 CTNNBIP1 CTNND1 CUEDC2 CUL4A CUL4B CXCL12 DACH1 DCLRE1C DDX3X DEFB4A DELEC1 DEPTOR DHX9 DICER1 DIXDC1 DKK1 DKK3 DLX4 DMTF1 DNAJB6 DNMT1 DYRK1A
DYRK1B E2F1 E2F3 E2F4 E2F8 EBNA1BP2 EEF2 EEF2K EGF EGFR EGR1 EIF2A EIF2AK2 EIF2AK3 EIF3K EIF4E EIF4EBP1 ELANE ELAVL1 ELK1 ELL2 ENG ENO1 EP300 EPAS1
EPCAM ERBB2 ESR1 ESR2 ETS1 ETV4 EWSR1 EYA1 EZH2 F2 FAS FASN FBXL2 FBXO31 FBXO4 FBXO5 FBXW7 FBXW8 FCGR3A FGF2 FGF7 FGFR1 FGFR3 FHIT FLNA
FOS FOSL1 FOXL2 FOXM1 FOXO1 FOXO3 FOXP1 FUS GADD45A GAK GAPDH GATA3 GDF15 GDF9 GDI2 GLI1 GRK2 GRM3 GRN GSK3A GSK3B GSTP1 GTF2B GTF2H1 GTF2I
H1-1 H1-2 H1-3 H1-5 H2AZ1 H3-4 HDAC1 HDAC2 HDAC3 HDAC6 HDAC7 HERC5 HEXIM1 HEXIM2 HIF1A HINFP HK3 HMGA2 HMOX1 HNF1A HNRNPA1 HOXA9 HRAS HSPB8 HTATIP2
ID1 ID2 ID3 ID4 IDO1 IFI27 IFNA1 IFNA10 IFNA13 IFNA14 IFNA17 IFNA2 IFNA21 IFNA4 IFNA5 IFNA6 IFNA7 IFNA8 IGF1 IGF1R IGH IKBKB IKBKE IL1B IL2
IL4 IL5 IL6 IL7 IL7R INCA1 ING1 INSM1 IPCEF1 IRF4 ISG15 ITCH ITGAV ITGB1 ITGB3 JAG1 JAK2 JUN JUNB JUP KAT2A KAT5 KCNH1 KDR KIT
KLF4 KLF5 KLHL2 KPNA2 KRAS LEF1 LEP LGALS3 LIMK2 LIN28A LIN9 LPAR2 MAF MAML1 MAP2K1 MAP3K5 MAPK1 MAPK11 MAPK14 MAPK3 MAPK6 MAPK8 MAPK9 MASTL MAX
MCL1 MCM2 MCM5 MCM7 MCPH1 MDM2 MECOM MED12 MIF MIR122 MIR130B MIR145 MIR155 MIR15A MIR15B MIR17 MIR182 MIR191 MIR195 MIR19A MIR205 MIR206 MIR20A MIR21 MIR223
MIR26A1 MIR27A MIR29A MIR29C MIR302A MIR302B MIR30C1 MIR31 MIR34A MIR365A MIR367 MIR372 MIR379 MIR424 MIR449A MIR497 MIR503 MIR545 MIR638 MITF MKI67 MME MMP14 MMP9 MNAT1
MNT MS4A3 MSLN MTOR MUC1 MUC2 MXI1 MYB MYBL2 MYC MYCN NCK1 NDRG2 NEK2 NEUROD1 NEWENTRY NF2 NFATC1 NFATC4 NFKB1 NFKB2 NFYA NFYB NFYC NGF
NLK NODAL NOTCH1 NPAT NQO2 NR5A2 NRAS NRG1 ORC1 OSM PACSIN2 PAG1 PAK1 PAK4 PARP1 PAX2 PCGF6 PCNA PCNT PDE2A PFKFB3 PGR PIK3CA PIK3CG PIK3R1
PIM1 PIN1 PITX2 PKMYT1 PKN1 PLA2G4A PLCB1 PLCE1 PLK1 PLK2 PML POGLUT1 POLD3 POLR2A POU1F1 POU2F1 POU4F2 POU5F1 PPARD PPARG PPFIA1 PPP1CC PPP2CA PPP2R2A PPP2R2B
PPP2R5A PPP6C PRB2 PRC1 PRKCA PRKCD PRKN PRL PRMT5 PSAT1 PSEN1 PSMD9 PTBP1 PTCH1 PTEN PTGS2 PTK2 PTP4A3 PTPA PTPN6 PTTG1 PURA RAB8A RAC1 RAD9A
RAF1 RASSF1 RB1 RB1CC1 RBBP4 RBBP8 RBCK1 RBX1 RELA REM2 RFPL1 RGS19 RHOA RHOBTB3 RICTOR RNF14 RPA1 RPA2 RPL6 RPRD1B RPS6KB1 RRM2 RSF1 RUNX1 RUNX3
S100P SAMHD1 SASH1 SATB1 SCAPER SEC62 SERPINB3 SERPINE1 SET SFN SGTA SHH SIN3A SIN3B SIX1 SKP2 SLBP SLC39A4 SMAD2 SMAD3 SMAD4 SMARCA4 SMARCB1 SNAI2 SNIP1
SNRPE SOD1 SOD2 SOX11 SOX2 SP1 SPAG9 SPHK1 SPTBN1 SRPK2 SSTR2 STAT3 STAT5A STAT5B STK11 STK38 STK38L STOX1 SUMO1 SUV39H1 SYMPK TACSTD2 TAF1 TAF7 TARBP1
TCEAL7 TCF7L2 TERT TFE3 TFF1 TGFA TGFB1 THBS1 THRB TIMP1 TIMP2 TJP3 TLR9 TMEM8B TNF TNFRSF13B TNFSF13B TOPBP1 TP53 TP73 TRAF2 TRIM29 TSC2 TSG101 TSPY1
TTK UBA7 UBE2C UBE2D3 UBE3D UHRF2 UQCC1 URGCP USP18 USP2 USP22 USP37 VDR VEGFA VHL VRK1 WEE1 WNT1 WNT5A WT1 WTAP WWOX WWTR1 XIAP XPO1
XRCC6P3 YAP1 YBX1 YWHAE YY1 ZAP70 ZBTB33 ZEB2 ZKSCAN3 ZNF24

Gene set: cyclin
Modulates the activity of a cyclin-dependent protein serine/threonine kinase, enzymes of the protein kinase family that are regulated through association with cyclins and other proteins. (Gene Ontology, GO_0016538)
